GO term: synaptic vesicle membrane
Species: Danio rerio
Database: Gene Ontology annotations
Description: The lipid bilayer surrounding a synaptic vesicle.
Identifier: GO:0030672
Parent terms: is a exocytic vesicle membrane; part of synaptic vesicle
Aspect: cellular component
Evidence codes: IBA biological aspect of ancestor; IEA electronic annotation; ISS sequence or structural similarity

Genes annotated directly (3):
- otofa (otoferlin a): is active in, IBA | located in, ISS; IEA
- slc17a6a (solute carrier family 17 member 6a): is active in, IBA | located in, ISS; IEA
- slc17a6b (solute carrier family 17 member 6b): is active in, IBA | located in, ISS; IEA

Genes annotated directly: located in, IEA (21):
otofb, syt5a, stx1a, dnm1l, scamp5b, atp6v0ca, atp6ap2, slc30a2, syt7a, sv2ca, snapin, ptprda, lamp5, si:ch1073-513e17.1, rph3ab, slc17a5, svopa, scamp5a, atp6v0a1b, syt7b, syt8

Genes annotated directly: is active in, IBA | located in, IEA (13):
- dtnbp1a (dystrobrevin binding protein 1a)
- slc17a7b (solute carrier family 17 member 7b)
- slc17a8 (solute carrier family 17 member 8)
- slc18a2 (solute carrier family 18 member 2)
- sv2a (synaptic vesicle glycoprotein 2A)
- sv2bb (synaptic vesicle glycoprotein 2Bb)
- sypa (synaptophysin a)
- syt1a (synaptotagmin Ia)
- syt2a (synaptotagmin IIa)
- syt2b (synaptotagmin IIb)
- syt5b (synaptotagmin Vb)
- tmem163a (transmembrane protein 163a)
- tmem163b (transmembrane protein 163b)

Genes annotated directly: is active in, IBA (14):
atp6v1g1, borcs5, mctp1a, mctp2a, phaf1, slc18b1, syn1, syn2a, syn2b, sypb, sypl1, sypl2a, sypl2b, syt13
